GO term: pyroptotic cell death
Species: Sus scrofa
Database: Gene Ontology annotations
Description: A inflammatory cell death process associated with the generation of pyrogenic mediators that result from the activation of gasdermins.
Identifier: GO:0141201
Parent terms: is a programmed cell death; is a pyroptotic inflammatory response
Child terms with annotated genes: cytotoxic T cell pyroptotic cell death (1)
Aspect: biological process
Evidence codes: IBA biological aspect of ancestor; IEA electronic annotation

Genes annotated directly (3):
- GSDME (gasdermin E): involved in, IBA
- NINJ1 (ninjurin 1): involved in, IBA; IEA
- GSDMD (gasdermin D): involved in, IEA

Further genes annotated to more specific terms (1):
GZMA
